# abnormal kidney weight

Organism: Mus musculus
Source: Mouse Genome Informatics, Mammalian Phenotype annotations of single-gene genotypes

anomaly in the average weight of the organs responsible for urine secretion

Genes whose perturbation gives this phenotype (2):
- Ager (advanced glycosylation end product-specific receptor): Ager<tm1.1Arnd>/Ager<tm1.1Arnd> PMID:12651605
- Gpc3 (glypican 3): Gpc3<tm1Fil>/Y PMID:10402475

Further genes annotated to more specific terms (178):
3425401B19Rik, Aadacl4, Abcc2, Ace, Adamts1, Agl, Agpat2, Agt, Agtr2, Alms1, Ank1, Ankrd26, Ap4e1, Aprt, Arid1b, Asb7, Atp12a, Atp6ap2, Atp7a, Bckdk, Bcl2, Bmal1, Bsg, Caskin2, Cav1,
Cdkn1a, Cdkn1b, Chfr, Chst14, Clstn3, Coa6, Cobll1, Col4a3, Cxcl14, Cxcr2, Cyp11b1, Cyp27a1, Cys1, Dedd, Dguok, Dock11, Dzip1l, Efemp1, Eif3m, Elmod1, Etv6, Ezh2, F10, Fabp2, Fads1,
Faim2, Fam120c, Fbxo41, Fdx2, Fgf20, Fgl2, Fkbp5, G0s2, G6pc1, Gak, Gcgr, Gdf15, Gdnf, Gh, Ghr, Gja8, Glis2, Gpld1, Grm6, Grn, Gstk1, Gstz1, Hcls1, Hipk2, Hmx2,
Hp, Hsd17b2, Hsd17b3, Ids, Igf2, Igfbp2, Il1r1, Invs, Ism1, Kcnq1ot1, Kiss1, Kiss1r, Klf3, Krd, Krt34, Krtap17-1, Krtap9-5, Lcn2, Lep, Lepr, Lgr4, Lhcgr, Lin7c, Lipe, Loricrin,
Lrrk2, Lyst, Lztr1, Mapkbp1, Marveld2, Marveld3, Mbd6, Mdm2, Mgp, Mid1ip1, Mllt3, Mocos, Mpv17, Mstn, Myo1e, Myo1g, Nek8, Nhlh2, Nono, Nos3, Notch3, Notum, Nphp3, Nphs1, Oca2,
Os, Paqr5, Pkd1, Pkd2, Pkhd1, Plcb1, Plppr5, Por, Pou3f3, Ppargc1a, Pramel17, Prep, Psap, Pstpip1, Ptgis, Ptgs2, Rab32, Rbmx, Rdh1, Ren1, Ret, Rhobtb3, Rmrp, Rnase11, Siglec1,
Sik1, Sik3, Slc14a2, Slc3a1, Slc4a4, Smad3, Spin4, Spink13, Tcirg1, Thoc1, Thoc2, Tkt, Tmem115, Tmem263, Trak1, Trex1, Trp53, Tsc22d1, Umod, Upk1a, Wdhd1, Whrn, Xrcc5, Xylt2, Zbed6,
Zfp521, Zmpste24, Zzef1

Identifier: MP:0002707
Parent terms: is a abnormal kidney size
Child terms with annotated genes: increased kidney weight (119); decreased kidney weight (64)
